mRNA pseudouridine synthesis
Xenopus tropicalis, Gene Ontology annotations

The intramolecular conversion of uridine to pseudouridine in an mRNA molecule.

Identifier: GO:1990481
Synonyms: mRNA pseudouridylation
Parent terms: is a pseudouridine synthesis; is a mRNA modification
Aspect: biological process
Evidence codes: IBA biological aspect of ancestor

Genes annotated directly: involved in, IBA (6):
- dkc1 (dyskeratosis congenita 1, dyskerin)
- LOC100490752 (tRNA pseudouridine synthase A)
- pus3 (pseudouridine synthase 3)
- pusl1 (pseudouridine synthase like 1)
- trub1 (TruB pseudouridine (psi) synthase family member 1)
- trub2 (TruB pseudouridine (psi) synthase family member 2)
